Disease: West syndrome
Species: Xenopus tropicalis
Database: Alliance of Genome Resources disease annotations
Description: An infancy electroclinical syndrome that is characterized by infantile spasms, hypsarrhythmia on electroencephalogram and intellectual disability.
Identifier: DOID:0050562
Synonyms: Cryptogenic Infantile Spasm; cryptogenic infantile spasms; Cryptogenic West Syndrome; Hypsarrhythmia; hypsarrhythmias; Infantile Spasm
Parent terms: is a infancy electroclinical syndrome; is a generalized epilepsy
Child terms with annotated genes: Norrie disease (2); PEHO syndrome (2)
Evidence codes: IEA electronic annotation

Associated genes (5):
- abat (4-aminobutyrate aminotransferase): implicated via orthology, IEA based on Abat (Rno)
- cfl1 (cofilin 1 (non-muscle)): marker via orthology, IEA based on Cfl1 (Rno)
- guf1 (GTP binding elongation factor GUF1): implicated via orthology, IEA based on GUF1 (Sce)
- mc2r (melanocortin 2 receptor): implicated via orthology, IEA based on MC2R (Hsa)
- stxbp1 (syntaxin binding protein 1): implicated via orthology, IEA based on STXBP1 (Hsa)

Further genes annotated to more specific terms (4):
fzd4, igf1, ndp, znhit3
